Phenotype: increased DN1 thymic pro-T cell number
Species: Mus musculus
Database: Mouse Genome Informatics, Mammalian Phenotype annotations of single-gene genotypes
Description: increased number of pro-T cells that have the cell surface marker phenotype CD4-negative, CD8-negative, CD44-positive, and CD25-negative
Identifier: MP:0010129
Synonyms: increased DN1 thymic pro-T lymphocyte number; increased DN1 thymic pro-T-cell number; increased DN1 thymic pro-T-lymphocyte number; increased DN1 thymic progenitor T cell number; increased DN1 thymocyte number
Parent terms: is a increased thymocyte number; is a increased double-negative T cell number

Genes whose perturbation gives this phenotype (4):
- Foxn1 (forkhead box N1): Foxn1<tm1.1Cbln>/Foxn1<tm1.1Cbln> PMID:22072979
- Tet2 (tet methylcytosine dioxygenase 2): Tet2<Gt(AN0709)Wtsi>/Tet2<Gt(AN0709)Wtsi> PMID:21723201
- Cdk6 (cyclin dependent kinase 6): Cdk6<tm3.1Phin>/Cdk6<tm3.1Phin> PMID:21508411
- Dnajc11 (DnaJ heat shock protein family (Hsp40) member C11): Dnajc11<spc>/Dnajc11<spc> PMID:25111180
